Transcription factor: TSC22D2 (TSC22 domain family member 2)
Species: Homo sapiens
Database: TransmiR v3, ChIP-seq

Level 1: binding at a predicted promoter (24):
- hsa-mir-4441
- hsa-mir-1302-10
- hsa-mir-1302-3
- hsa-mir-2467
- hsa-mir-1538
- hsa-mir-3648-1
- hsa-mir-10401
- hsa-mir-6724-4
- hsa-mir-7-3
- hsa-mir-6724-1
- hsa-mir-340
- hsa-mir-10396b
- hsa-mir-422a
- hsa-mir-6724-3
- hsa-mir-7161
- hsa-mir-6724-2
- hsa-mir-6859-2
- hsa-mir-12136
- hsa-mir-4793
- hsa-mir-5704
- hsa-mir-153-1
- hsa-mir-4440
- hsa-mir-4503
- hsa-mir-486-1

Level 2: binding at a promoter supported by high-throughput data (18):
hsa-mir-4448, hsa-mir-4485, hsa-mir-6514, hsa-mir-2909, hsa-mir-4727, hsa-mir-612, hsa-mir-762, hsa-mir-548ar, hsa-mir-5089, hsa-mir-5009, hsa-mir-636, hsa-mir-5001, hsa-mir-6859-3, hsa-mir-1253, hsa-mir-591, hsa-mir-5094, hsa-mir-6766, hsa-mir-6516
